Organism: Homo sapiens
Source: Harmonizome dataset HMDB Metabolites of Enzymes
Set type: metabolite
Association: protein-metabolite associations by manual literature curation
Measurement: association by literature curation

Genes (42):
- ABHD4 (abhydrolase domain containing 4, N-acyl phospholipase B)
- ATP10A (ATPase phospholipid transporting 10A (putative))
- ATP10B (ATPase phospholipid transporting 10B (putative))
- ATP10D (ATPase phospholipid transporting 10D (putative))
- ATP11A (ATPase phospholipid transporting 11A)
- ATP11B (ATPase phospholipid transporting 11B (putative))
- ATP11C (ATPase phospholipid transporting 11C (ATP11C blood group))
- ATP8A1 (ATPase phospholipid transporting 8A1)
- ATP8A2 (ATPase phospholipid transporting 8A2)
- ATP8B1 (ATPase phospholipid transporting 8B1)
- ATP8B2 (ATPase phospholipid transporting 8B2)
- ATP8B3 (ATPase phospholipid transporting 8B3)
- ATP8B4 (ATPase phospholipid transporting 8B4 (putative))
- ATP9A (ATPase phospholipid transporting 9A)
- CEPT1 (choline/ethanolamine phosphotransferase 1)
- NAPEPLD (N-acyl phosphatidylethanolamine phospholipase D)
- PEBP1 (phosphatidylethanolamine binding protein 1)
- PEBP4 (phosphatidylethanolamine binding protein 4)
- PEMT (phosphatidylethanolamine N-methyltransferase)
- PISD (phosphatidylserine decarboxylase)
- PLA2G10 (phospholipase A2 group X)
- PLA2G12B (phospholipase A2 group XIIB)
- PLA2G1B (phospholipase A2 group IB)
- PLA2G2D (phospholipase A2 group IID)
- PLA2G2E (phospholipase A2 group IIE)
- PLA2G2F (phospholipase A2 group IIF)
- PLA2G3 (phospholipase A2 group III)
- PLA2G4A (phospholipase A2 group IVA)
- PLA2G4B (phospholipase A2 group IVB)
- PLA2G5 (phospholipase A2 group V)
- PLA2G6 (phospholipase A2 group VI)
- PLD1 (phospholipase D1)
- PLD2 (phospholipase D2)
- PLD3 (phospholipase D family member 3)
- PLD4 (phospholipase D family member 4)
- PLSCR1 (phospholipid scramblase 1)
- PLSCR2 (phospholipid scramblase 2)
- PLSCR3 (phospholipid scramblase 3)
- PLSCR4 (phospholipid scramblase 4)
- PLSCR5 (phospholipid scramblase family member 5)
- PLTP (phospholipid transfer protein)
- SELENOI (selenoprotein I)

Gene set: PE(24:0/22:0)
Link: http://www.hmdb.ca/metabolites/HMDB09732
